# clonidine

Organism: Homo sapiens
Source: DrugCentral

Targets (11):
- HTR1A (5-hydroxytryptamine receptor 1A): pKi 5.49; gpcr
- ADRA2C (adrenoceptor alpha 2C): agonist; mechanism of action; pEC50 6.7; gpcr
- ADRA1B (adrenoceptor alpha 1B): pKi 6.5; gpcr
- ADRA2A (adrenoceptor alpha 2A): agonist; mechanism of action; pKi 8.42; gpcr
- SLC47A1 (solute carrier family 47 member 1): pIC50 4.48; transporter
- ADRA2B (adrenoceptor alpha 2B): agonist; mechanism of action; pKi 7.5; gpcr
- SLC22A1 (solute carrier family 22 member 1): pIC50 4.65; transporter
- SLC22A2 (solute carrier family 22 member 2): pIC50 4.796; transporter
- NISCH (nischarin): pKi 8.05; membrane receptor
- ADRA1D (adrenoceptor alpha 1D): pKi 6.22; gpcr
- ADRA1A (adrenoceptor alpha 1A): pKi 6.5; gpcr
